ANP32CP (Homo sapiens): relations recorded in MSigDB transcription factor motif sets

ANP32CP has its expression controlled by GFI1; MEF2A.